# TIMP1

Organism: Homo sapiens
Source: miEAA, NPInter mature

microRNAs (4):
hsa-miR-2115-3p hsa-miR-363-3p hsa-miR-3138 hsa-miR-484
